# positive regulation of lung blood pressure (GO:0061766)

Organism: Rattus norvegicus
Source: miEAA, GO Annotations mature

microRNAs (3):
- rno-miR-17-5p
- rno-miR-27b-3p
- rno-miR-199a-5p
